Organism: Escherichia coli K-12
Source: Gene Ontology annotations
Aspect: biological process
Evidence codes: IDA direct assay; NAS non-traceable author statement

Genes annotated directly (4):
- cheY (chemotaxis protein CheY): involved in, NAS PMID:17050923; IDA PMID:21642453
- fliG (flagellar motor switch protein FliG): involved in, NAS PMID:17050923; NAS PMID:21673657
- fliM (flagellar motor switch protein FliM): involved in, NAS PMID:17050923; NAS PMID:21673657
- fliN (flagellar motor switch protein FliN): involved in, NAS PMID:17050923; NAS PMID:21673657

Complexes and other annotated entities (3):
- Chemotaxis phosphorelay complex CheA-CheY: involved in, IDA PMID:21642453
- Flagellar Motor Switch Complex, CCW variant: involved in, NAS PMID:21673657
- Flagellar Motor Switch Complex, CW variant: involved in, NAS PMID:17050923

GO term: bacterial-type flagellum-dependent swimming motility
Bacterial-type flagellum-dependent cell motility that results in the smooth movement of a cell through a liquid medium.
Identifier: GO:0071977
Synonyms: bacterial-type flagellum-mediated cell swimming
Parent terms: is a bacterial-type flagellum-dependent cell motility; is a cell swimming
